TMSB15B (Homo sapiens): relations recorded in curated interaction databases

TMSB15B interacts with DDX39A (BioGRID) [PMID 32393512]; MSX2 (BioGRID) [PMID 35356984].